# N-terminal protein myristoylation

Organism: Arabidopsis thaliana
Source: Gene Ontology annotations
Aspect: biological process
Evidence codes: IDA direct assay; IMP mutant phenotype

The covalent attachment of a myristoyl group to the N-terminal amino acid residue of a protein.

Genes annotated directly (2):
- NMT1 (myristoyl-CoA:protein N-myristoyltransferase): acts upstream of or within, IDA PMID:10734119
- PCAP1 (plasma-membrane associated cation-binding protein 1): involved in, IMP PMID:18397324

Identifier: GO:0006499
Parent terms: is a N-terminal protein lipidation; is a protein myristoylation
